Gene set: Band 3 cyto
Species: Homo sapiens
Database: Enrichr library Pfam Domains 2019
Set type: genes whose proteins contain a domain or belong to a family
Resource: https://pfam.xfam.org/

Genes (9):
- SLC4A5 (solute carrier family 4 member 5)
- SLC4A9 (solute carrier family 4 member 9)
- SLC4A1 (solute carrier family 4 member 1 (Diego blood group))
- SLC4A7 (solute carrier family 4 member 7)
- SLC4A8 (solute carrier family 4 member 8)
- SLC4A3 (solute carrier family 4 member 3)
- SLC4A4 (solute carrier family 4 member 4)
- SLC4A2 (solute carrier family 4 member 2)
- SLC4A10 (solute carrier family 4 member 10)
